Organism: Candida parapsilosis CDC317
Source: Gene Ontology annotations
Aspect: biological process
Evidence codes: IEA electronic annotation

Genes annotated directly (2):
- ARC15 (Arc15p): acts upstream of or within, IEA
- ARC18 (Arc18p): acts upstream of or within, IEA

Further genes annotated to more specific terms (1):
CPAR2_104330

GO term: regulation of actin filament polymerization
Any process that modulates the frequency, rate or extent of the assembly of actin filaments by the addition of actin monomers to a filament.
Identifier: GO:0030833
Synonyms: regulation of actin polymerization
Parent terms: is a regulation of actin polymerization or depolymerization; is a regulation of protein polymerization
Regulates: regulates actin filament polymerization
Child terms with annotated genes: negative regulation of actin filament polymerization (1)
